Organism: Rattus norvegicus
Source: Gene Ontology annotations
Aspect: biological process
Evidence codes: IBA biological aspect of ancestor; IDA direct assay; IEA electronic annotation; IMP mutant phenotype; ISO sequence orthology; ISS sequence or structural similarity; NAS non-traceable author statement

Genes annotated directly (28):
- Ppara (peroxisome proliferator activated receptor alpha): involved in, IEA
- Grem1 (gremlin 1, DAN family BMP antagonist): involved in, IMP PMID:9234736
- Cth (cystathionine gamma-lyase): involved in, IMP PMID:15347670
- Osgin2 (oxidative stress induced growth inhibitor family member 2): involved in, IBA
- Rrad (RRAD, Ras related glycolysis inhibitor and calcium channel regulator): involved in, IMP PMID:18056528
- Dab2ip (DAB2 interacting protein): involved in, IDA PMID:11812785
- Ppt1 (palmitoyl-protein thioesterase 1): involved in, ISO; ISS PMID:8895569
- Osgin1 (oxidative stress induced growth inhibitor 1): involved in, IBA; IEA; ISO
- Meg3 (maternally expressed 3): involved in, IEA
- Bdkrb1 (bradykinin receptor B1): involved in, IMP PMID:16497153
- Pparg (peroxisome proliferator-activated receptor gamma): involved in, IMP PMID:18600431; IEA
- Ppard (peroxisome proliferator-activated receptor delta): involved in, IDA PMID:18293166; IEA
- Agt (angiotensinogen): involved in, IMP PMID:15951342
- Ahsg (alpha-2-HS-glycoprotein): involved in, IDA PMID:2766355
- Adipor1 (adiponectin receptor 1): involved in, IMP PMID:16415076
- Prdm4 (PR/SET domain 4): involved in, IDA PMID:10485890
- Gja1 (gap junction protein, alpha 1): involved in, IMP PMID:15181016; IEA; ISO
- Adipor2 (adiponectin receptor 2): involved in, IMP PMID:16415076
- Cgrrf1: involved in, IDA PMID:8968090; IBA
- Cgref1: involved in, IDA PMID:8968090
- Dnajc2 (DnaJ heat shock protein family (Hsp40) member C2): involved in, IDA PMID:11289140
- Nppa (natriuretic peptide A): involved in, IMP PMID:16010968
- Nppb (natriuretic peptide B): involved in, IDA PMID:17487460
- Cryab (crystallin, alpha B): involved in, IDA PMID:18974385
- Nme6 (NME/NM23 nucleoside diphosphate kinase 6): involved in, IBA; ISO
- Dab2 (DAB adaptor protein 2): involved in, IMP PMID:11371563
- Nf2 (NF2, moesin-ezrin-radixin like (MERLIN) tumor suppressor): involved in, IDA PMID:11316791
- Mt3 (metallothionein 3): involved in, NAS PMID:7677777; ISS; IEA; ISO

Genes annotated directly: involved in, IEA; ISO (23):
- Sfrp2 (secreted frizzled-related protein 2)
- Ppp1r9b (protein phosphatase 1, regulatory subunit 9B)
- Naif1 (nuclear apoptosis inducing factor 1)
- Smarca2 (SWI/SNF related BAF chromatin remodeling complex subunit ATPase 2)
- Sesn2 (sestrin 2)
- Adam15 (ADAM metallopeptidase domain 15)
- Smad4 (SMAD family member 4)
- Rerg (RAS-like, estrogen-regulated, growth-inhibitor)
- Cdkn2aip (CDKN2A interacting protein)
- Dnajb2 (DnaJ heat shock protein family (Hsp40) member B2)
- Ccar2 (cell cycle and apoptosis regulator 2)
- Sox17 (SRY-box transcription factor 17)
- Cdkn2c (cyclin-dependent kinase inhibitor 2C)
- Pml (PML nuclear body scaffold)
- Ptprj (protein tyrosine phosphatase, receptor type, J)
- Bcl6 (BCL6, transcription repressor)
- Dact3 (dishevelled-binding antagonist of beta-catenin 3)
- Smad3 (SMAD family member 3)
- Bmp10 (bone morphogenetic protein 10)
- Cdkn2d (cyclin dependent kinase inhibitor 2D)
- Gdf2 (growth differentiation factor 2)
- Tspyl2 (TSPY-like 2)
- Sesn1 (sestrin 1)

Genes annotated directly: involved in, ISS; ISO (16):
- Bst2 (bone marrow stromal cell antigen 2)
- Ccn3 (cellular communication network factor 3)
- Dcbld2 (discoidin, CUB and LCCL domain containing 2)
- Dcun1d3 (defective in cullin neddylation 1 domain containing 3)
- Hrg (histidine-rich glycoprotein)
- Hrgl1 (histidine-rich glycoprotein like 1)
- Hspa1a (heat shock protein family A (Hsp70) member 1A)
- Hspa1b (heat shock protein family A (Hsp70) member 1B)
- Hyal1 (hyaluronidase 1)
- Hyal2 (hyaluronidase 2)
- Rack1 (receptor for activated C kinase 1)
- Sh3bp4 (SH3-domain binding protein 4)
- Stk11 (serine/threonine kinase 11)
- Tmem196 (transmembrane protein 196)
- Tp53 (tumor protein p53)
- Wt1 (WT1 transcription factor)

Genes annotated directly: involved in, ISO (39):
Dcstamp Rtn4 Acvrl1 Ccdc85b C1h10orf90 Gng4 Tgfb2 Enpp1 St7l Brca1 Cdkn2a Sphk2 Frzb Cdkn1a Tnk1 Msx1 Zc3h12d Sfrp1 Phb1 Tchp Ddx3x Gas1 Cyp27b1 Acvr1b Slit2
Crlf3 Vgll4 Bmpr2 Ip6k2 Hnf4a Psrc1 Smarca4 Slit3 Caprin2 Eno1 Cdkn1b Prdm11 Fhl1 Myl2

Genes annotated directly: acts upstream of or within, ISO (10):
- Bcl2 (BCL2, apoptosis regulator)
- Cirbp (cold inducible RNA binding protein)
- Eaf2 (ELL associated factor 2)
- Ei24 (EI24, autophagy associated transmembrane protein)
- Gdf9 (growth differentiation factor 9)
- P3h1 (prolyl 3-hydroxylase 1)
- Serpine2 (serpin family E member 2)
- Sertad1 (SERTA domain containing 1)
- Sertad2 (SERTA domain containing 2)
- Sertad3 (SERTA domain containing 3)

Genes annotated directly: involved in, ISS; IEA; ISO (6):
- Tgfb1 (transforming growth factor, beta 1)
- Minar1 (membrane integral NOTCH2 associated receptor 1)
- Rb1 (RB transcriptional corepressor 1)
- Rbbp7 (RB binding protein 7, chromatin remodeling factor)
- Inhba (inhibin subunit beta A)
- Fbp1 (fructose-bisphosphatase 1)

Further genes annotated to more specific terms (68):
- Actr3 (actin related protein 3)
- Akap1 (A-kinase anchoring protein 1)
- Arhgap4 (Rho GTPase activating protein 4)
- Atg16l1 (autophagy related 16-like 1)
- Atg7 (autophagy related 7)
- Bcl11a (BCL11 transcription factor A)
- Cav3 (caveolin 3)
- Ccr5 (C-C motif chemokine receptor 5)
- Cdh1 (cadherin 1)
- Cdhr2 (cadherin-related family member 2)
- Cdk5 (cyclin-dependent kinase 5)
- Cdkl3 (cyclin-dependent kinase-like 3)
- Cfl1 (cofilin 1)
- Cit (citron rho-interacting serine/threonine kinase)
- Ctdp1 (CTD phosphatase subunit 1)
- Dip2b (Dip2 acetate--CoA ligase B)
- Draxin (dorsal inhibitory axon guidance protein)
- Epha7 (Eph receptor A7)
- Fgf13 (fibroblast growth factor 13)
- Foxp1 (forkhead box P1)
- Fstl4 (follistatin-like 4)
- G6pd (glucose-6-phosphate dehydrogenase)
- Gsk3a (glycogen synthase kinase 3 alpha)
- Hdac6 (histone deacetylase 6)
- Ifrd1 (interferon-related developmental regulator 1)
- Kiaa0319 (KIAA0319 homolog)
- Lats2 (large tumor suppressor kinase 2)
- Mag (myelin-associated glycoprotein)
- Map2 (microtubule-associated protein 2)
- Mecp2 (methyl CpG binding protein 2)
- Mir451a (microRNA 451a)
- Nrp1 (neuropilin 1)
- Ntn1 (netrin 1)
- Ostn (osteocrin)
- Pak1 (p21 (RAC1) activated kinase 1)
- Pi16 (peptidase inhibitor 16)
- Plxna3 (plexin A3)
- Pten (phosphatase and tensin homolog)
- Ptprs (protein tyrosine phosphatase, receptor type, S)
- Rbm10 (RNA binding motif protein 10)
- Rgma (repulsive guidance molecule BMP co-receptor a)
- Rgs2 (regulator of G-protein signaling 2)
- Rgs4 (regulator of G-protein signaling 4)
- Rnf6 (ring finger protein 6)
- Rtn4r (reticulon 4 receptor)
- Ryk (receptor-like tyrosine kinase)
- Sema3a (semaphorin 3A)
- Sema3f (semaphorin 3F)
- Sema3g (semaphorin 3G)
- Sema4f (semaphorin 4F)
- Sema5a (semaphorin 5A)
- Sema6c (semaphorin 6C)
- Sema6d (semaphorin 6D)
- Slit1 (slit guidance ligand 1)
- Spag9 (sperm associated antigen 9)
- Spart (spartin)
- Spp1 (secreted phosphoprotein 1)
- Stk3 (serine/threonine kinase 3)
- Tnr (tenascin R)
- Tomm70 (translocase of outer mitochondrial membrane 70)
- Trim46 (tripartite motif-containing 46)
- Ulk1 (unc-51 like autophagy activating kinase 1)
- Ulk2 (unc-51 like autophagy activating kinase 2)
- Wnt3 (Wnt family member 3)
- Wnt3a (Wnt family member 3A)
- Wnt5a (Wnt family member 5A)
- Yy1 (YY1 transcription factor)
- Zfp418 (zinc finger protein 418)

GO term: negative regulation of cell growth
Any process that stops, prevents, or reduces the frequency, rate, extent or direction of cell growth.
Identifier: GO:0030308
Synonyms: down regulation of cell growth; down-regulation of cell growth; downregulation of cell growth
Parent terms: is a regulation of cell growth; is a negative regulation of growth; is a negative regulation of cellular process
Regulates: negatively regulates cell growth
Child terms with annotated genes: negative regulation of axon extension (37); negative regulation of collateral sprouting (11); negative regulation of sprouting of injured axon (3); negative regulation of unidimensional cell growth (1); negative regulation of cell growth involved in contact inhibition (3); negative regulation of cell growth involved in cardiac muscle cell development (16); negative regulation of dendrite extension (8)
